Disease: Memory performance
Species: Homo sapiens
Database: DisGeNET, all sources
UMLS: C1285654
Class: Mental Process

Score 0.1 to 0.3 (40):
- APOE (apolipoprotein E)
- DAB1 (DAB adaptor protein 1)
- GC (GC vitamin D binding protein)
- GLI3 (GLI family zinc finger 3)
- HBE1 (hemoglobin subunit epsilon 1)
- HBG2 (hemoglobin subunit gamma 2)
- MYH9 (myosin heavy chain 9)
- PRKG1 (protein kinase cGMP-dependent 1)
- NECTIN2 (nectin cell adhesion molecule 2)
- SNTB2 (syntrophin beta 2)
- ZNF7 (zinc finger protein 7)
- RAB11A (RAB11A, member RAS oncogene family)
- DENND4A (DENN domain containing 4A)
- TOMM40 (translocase of outer mitochondrial membrane 40)
- BAIAP2 (BAR/IMD domain containing adaptor protein 2)
- PDS5B (PDS5 cohesin associated factor B)
- KAZN (kazrin, periplakin interacting protein)
- KCNE4 (potassium voltage-gated channel subfamily E regulatory subunit 4)
- COMMD5 (COMM domain containing 5)
- ANAPC4 (anaphase promoting complex subunit 4)
- GOLM1 (golgi membrane protein 1)
- ADA2 (adenosine deaminase 2)
- ERBIN (erbb2 interacting protein)
- STK31 (serine/threonine kinase 31)
- CTNNBL1 (catenin beta like 1)
- GALNT17 (polypeptide N-acetylgalactosaminyltransferase 17)
- LRRTM4 (leucine rich repeat transmembrane neuronal 4)
- ARHGAP24 (Rho GTPase activating protein 24)
- LINC00334 (long independently transcribed non-coding RNA 334)
- C20orf96 (chromosome 20 open reading frame 96)
- BEST3 (bestrophin 3)
- CAPN12 (calpain 12)
- FSIP1 (fibrous sheath interacting protein 1)
- ZNF804B (zinc finger protein 804B)
- TRIQK (triple QxxK/R motif containing)
- RSPO4 (R-spondin 4)
- LINC01060 (long independently transcribed non-coding RNA 1060)
- IFITM10 (interferon induced transmembrane protein 10)
- LINC01508 (long independently transcribed non-coding RNA 1508)
- LINC02331 (long independently transcribed non-coding RNA 2331)
